Organism: Rattus norvegicus
Source: Gene Ontology annotations
Aspect: biological process
Evidence codes: ISS sequence or structural similarity

Genes annotated directly (2):
- Apc (APC regulator of WNT signaling pathway): involved in, ISS
- Cdk5rap1 (CDK5RAP1 mitochondrial tRNA methylthiotransferase): involved in, ISS

GO term: negative regulation of cyclin-dependent protein serine/threonine kinase activity
Any process that stops, prevents, or reduces the frequency, rate or extent of cyclin-dependent protein serine/threonine kinase activity.
Identifier: GO:0045736
Parent terms: is a regulation of cyclin-dependent protein serine/threonine kinase activity; is a negative regulation of cell cycle; is a negative regulation of protein serine/threonine kinase activity; is a negative regulation of cyclin-dependent protein kinase activity
